# ROR1

Organism: Homo sapiens
Source: miEAA, miRTarBase mature

microRNAs (8):
hsa-miR-3190-5p, hsa-miR-19b-3p, hsa-miR-7-5p, hsa-miR-3176, hsa-miR-3922-3p, hsa-miR-98-5p, hsa-miR-27b-3p, hsa-miR-124-3p
